PD091219
Homo sapiens, Probes & Drugs

Targets (4):
- OPRD1 (opioid receptor delta 1): cellular pActivity 5.63
- OPRK1 (opioid receptor kappa 1): cellular pActivity 7.35
- OPRL1 (opioid related nociceptin receptor 1): cellular pActivity 9.0
- OPRM1 (opioid receptor mu 1): cellular pActivity 7.37
